Organism: Homo sapiens
Source: Enrichr library Rare Diseases AutoRIF ARCHS4 Predictions
Set type: genes associated with a disease
Resource: https://amp.pharm.mssm.edu/geneshot/

Genes (200):
PIK3R5 ADCY7 SLC6A6 DOCK2 FOLR2 ADA2 FCGR3A PILRA ARHGAP30 PICALM HCLS1 PREX1 CHST11 IL10RA CTSD EVI2B SIGLEC14 PLBD1 SLC11A1 ADAP2 CFP VAV1 RIN3 LCP1 VSIR
TNFSF13 NINJ1 CD300LB WAS PSAP ITGB2 VASP LILRB2 ARAP1 AMPD3 ATP6V1B2 NCKAP1L IGSF6 CSF1R IL6R SLC15A3 CD84 RELT ADAM8 C1QC SPI1 CMKLR1 GRN NOD2 TNFAIP2
HCK LY96 MS4A6A FERMT3 EMILIN2 BCL3 PTPRJ LILRB3 SLC46A2 SMAP2 IL17RA ITGAM ADGRE2 CTSS CCR5 GLIPR2 DMXL2 CD14 PTAFR CSGALNACT2 LRRC25 CLEC12A ARHGAP4 FGL2 TLR4
LILRA2 IFI30 NCF4 LAPTM5 FCGR2B SAMHD1 ALOX5 AOAH KCNK13 CXCL16 TBXAS1 BACH1 CD1D GM2A CEBPB PLAUR MMP9 SIGLEC1 NLRC4 GLT1D1 PLCB2 RNASE1 TYROBP CYTH4 CTSB
MYO9B STAB1 ATP6V0D2 VSIG4 FKBP15 LILRB4 AQP9 FMNL1 TNFRSF1B FUCA1 CD68 TOM1 DOCK8 LGMN LILRA6 SLAMF8 APOBR NCF2 TRPM2 PKD2L1 SIGLEC5 AP5B1 LILRB5 LILRB1 CTSZ
ELF4 FCER1G MMP19 HK3 ACP5 SLC7A7 TLR2 CLEC4E SIGLEC9 TCIRG1 CREG1 OSCAR NPL C3AR1 FCN1 CD163 STX11 SIRPA MPEG1 TGFB1 RASSF2 PIK3AP1 GPR132 PPM1M OGFRL1
SIRPB2 SLC43A2 TREM2 CLEC7A FPR3 LILRA1 LGALS9 ITGAX CSF2RB C5AR1 GPR84 MGAT1 FCGR1BP NCF1 HLX THEMIS2 FCGR2C EHBP1L1 IRF5 LYN RASGRP4 FCGR1A MYO1F FTL NCF1B
CAPG CD86 GMIP RAB7B TYMP PLA2G7 NFAM1 IFNGR2 LITAF PTPRE C1QA HRH2 MAFB FCGRT ARRB2 LHFPL2 PRKCD NAIP TLR8 SIRPB1 MS4A7 CYBB MAN2B1 PLEKHO2 CCR1

Gene list: Lubinsky syndrome
